Organism: Homo sapiens
Source: Human Phenotype Ontology gene annotations

Genes with this phenotype in their diseases (28):
- MEG3 (maternally expressed 3): Kagami-Ogata syndrome due to paternal uniparental disomy of chromosome 14 (ORPHA:96334, occasional)
- CDKN1C (cyclin dependent kinase inhibitor 1C): Beckwith-Wiedemann syndrome (OMIM:130650)
- DLK1 (delta like non-canonical Notch ligand 1): Kagami-Ogata syndrome due to paternal uniparental disomy of chromosome 14 (ORPHA:96334, occasional)
- ARID2 (AT-rich interaction domain 2): Coffin-Siris syndrome (ORPHA:1465, very rare)
- ARID1A (AT-rich interaction domain 1A): Coffin-Siris syndrome (ORPHA:1465, very rare)
- SKIC3 (SKI3 subunit of superkiller complex): Trichohepatoenteric syndrome (ORPHA:84064, very rare)
- SMARCE1 (SWI/SNF related BAF chromatin remodeling complex subunit E1): Coffin-Siris syndrome (ORPHA:1465, very rare)
- DPF2 (double PHD fingers 2): Coffin-Siris syndrome (ORPHA:1465, very rare)
- APC (APC regulator of Wnt signaling pathway): 5q22 microdeletion syndrome (ORPHA:261584, very rare); familial adenomatous polyposis 1 (OMIM:175100, 2/470); Familial adenomatous polyposis (ORPHA:733, very rare)
- GPC3 (glypican 3): Simpson-Golabi-Behmel syndrome (ORPHA:373, occasional); Simpson-Golabi-Behmel syndrome type 1 (OMIM:312870, 1/6)
- KCNQ1 (potassium voltage-gated channel subfamily Q member 1): Beckwith-Wiedemann syndrome (OMIM:130650)
- SOX11 (SRY-box transcription factor 11): Coffin-Siris syndrome (ORPHA:1465, very rare)
- IGF2 (insulin like growth factor 2): Beckwith-Wiedemann syndrome (OMIM:130650)
- SLC37A4 (solute carrier family 37 member 4): glycogen storage disease Ib (OMIM:232240)
- SMARCC2 (SWI/SNF related BAF chromatin remodeling complex subunit C2): Coffin-Siris syndrome (ORPHA:1465, very rare)
- PKHD1 (PKHD1 ciliary IPT domain containing fibrocystin/polyductin): Autosomal recessive polycystic kidney disease (ORPHA:731, occasional)
- SMARCA4 (SWI/SNF related BAF chromatin remodeling complex subunit ATPase 4): Coffin-Siris syndrome (ORPHA:1465, very rare)
- SKIC2 (SKI2 subunit of superkiller complex): Trichohepatoenteric syndrome (ORPHA:84064, very rare)
- SOX4 (SRY-box transcription factor 4): Coffin-Siris syndrome (ORPHA:1465, very rare)
- GeneID:105259599: Beckwith-Wiedemann syndrome (OMIM:130650)
- SMARCB1 (SWI/SNF related BAF chromatin remodeling complex subunit B1): Coffin-Siris syndrome (ORPHA:1465, very rare)
- SMARCD1 (SWI/SNF related BAF chromatin remodeling complex subunit D1): Coffin-Siris syndrome (ORPHA:1465, very rare)
- DZIP1L (DAZ interacting zinc finger protein 1 like): Autosomal recessive polycystic kidney disease (ORPHA:731, occasional)
- RTL1 (retrotransposon Gag like 1): Kagami-Ogata syndrome due to paternal uniparental disomy of chromosome 14 (ORPHA:96334, occasional)
- SETBP1 (SET binding protein 1): Schinzel-Giedion midface retraction syndrome (OMIM:269150); Schinzel-Giedion syndrome (ORPHA:798, very rare)
- GPC4 (glypican 4): Simpson-Golabi-Behmel syndrome (ORPHA:373, occasional)
- KCNQ1OT1 (KCNQ1 opposite strand/antisense transcript 1): Beckwith-Wiedemann syndrome (OMIM:130650)
- ARID1B (AT-rich interaction domain 1B): Coffin-Siris syndrome (ORPHA:1465, very rare)

Phenotype: Hepatoblastoma
A kind of neoplasm of the liver that originates from immature liver precursor cells and macroscopically is composed of tissue resembling fetal or mature liver cells or bile ducts.
Identifier: HP:0002884
Parent terms: is a Neoplasm of the liver; is a Embryonal neoplasm
